congenital myopathy 14
Rattus norvegicus, Rat Genome Database disease ontology annotations

A congenital myopathy that is characterized by onset of severe muscle weakness apparent at birth and sometimes in utero and that has material basis in homozygous mutation in the MYL1 gene on chromosome 2q32. Affected infants have difficulty breathing independently and usually require mechanical ventilation for variable lengths of time.

Identifier: DOID:0081346
Synonyms: CMYO14; CMYP14; Congenital Myopathy with Fast-Twitch (Type ii) Fiber Atrophy; congenital myopathy with reduced type 2 muscle fibers; MYL1-RELATED CONDITION; MYOFTA
Parent terms: is a autosomal recessive disease; is a congenital myopathy; is a atrophic muscular disease
Evidence codes: ISO sequence orthology

Genes annotated directly (1):
- Myl1 (myosin, light chain 1): ISO from OMIM; ISO from ClinVar PMID:25741868
